# Cebpb (CCAAT/enhancer binding protein beta) (part 4 of 5)

Organism: Mus musculus
Source: TFLink, small- and large-scale evidence

Targets, continued:
Otogl Otol1 Otop1 Otop2 Otop3 Otor Otos Otub1 Otub2 Otud1 Otud3 Otud4 Otud5 Otud6b Otud7a Otud7b Otulin Otulinl Otx1 Ovca2 Ovol1 Ovol2 Oxa1l Oxct1 Oxld1
Oxnad1 Oxr1 Oxsm Oxsr1 Oxt P2rx1 P2rx2 P2rx3 P2rx4 P2rx5 P2rx6 P2rx7 P2ry1 P2ry10 P2ry10b P2ry12 P2ry13 P2ry14 P2ry2 P2ry4 P2ry6 P3h1 P3h2 P3h3 P3h4
P3r3urf P4ha1 P4ha2 P4ha3 P4hb P4htm Pa2g4 Pabir1 Pabir2 Pabpc1 Pabpc1l Pabpc4 Pabpc4l Pabpc5 Pabpc6 Pabpn1 Pabpn1l Pacc1 Pacrg Pacrgl Pacs1 Pacs2 Pacsin1 Pacsin2 Pacsin3
Padi2 Padi6 Paf1 Pafah1b1 Pafah1b2 Pafah1b3 Pafah2 Pag1 Pagr1a Pagr1b Pah Paics Paip1 Paip2 Paip2b Pak1 Pak1ip1 Pak2 Pak3 Pak4 Pak6 Pakap Palb2 Pald1 Palld
Palm Palmd Pals1 Pals2 Pam Pam16 Pamr1 Pan2 Pan3 Pank1 Pank2 Pank3 Pank4 Panx1 Panx3 Paox Papln Papola Papolb Papolg Pappa2 Papss1 Papss2 Paqr3 Paqr4
Paqr5 Paqr6 Paqr7 Paqr8 Paqr9 Pard3 Pard3b Pard6a Pard6b Pard6g Parg Park7 Parl Parm1 Parn Parp10 Parp11 Parp12 Parp14 Parp16 Parp2 Parp3 Parp4 Parp6 Parp8
Parp9 Parpbp Pars2 Parva Parvb Parvg Pask Pate1 Pate10 Pate12 Pate14 Pate2 Pate3 Pate4 Pate7 Patj Patl1 Patl2 Patz1 Pawr Pax1 Pax2 Pax3 Pax4 Pax5
Pax6 Pax8 Pax9 Paxbp1 Paxip1 Paxx Pbdc1 Pbk Pbld1 Pbld2 Pbp2 Pbrm1 Pbsn Pbx1 Pbx2 Pbx3 Pbx4 Pbxip1 Pcare Pcbd1 Pcbd2 Pcbp1 Pcbp2 Pcbp3 Pcbp4
Pcca Pccb Pcdh1 Pcdh10 Pcdh11x Pcdh12 Pcdh15 Pcdh17 Pcdh18 Pcdh19 Pcdh7 Pcdh8 Pcdh9 Pcdha11 Pcdha4b Pcdha6 Pcdha7 Pcdha8 Pcdhac1 Pcdhb11 Pcdhb12 Pcdhb13 Pcdhb15 Pcdhb16 Pcdhb17
Pcdhb19 Pcdhb2 Pcdhb21 Pcdhb22 Pcdhb3 Pcdhb4 Pcdhb5 Pcdhb7 Pcdhb8 Pcdhb9 Pcdhga1 Pcdhga11 Pcdhga12 Pcdhga2 Pcdhga3 Pcdhga4 Pcdhga6 Pcdhga8 Pcdhga9 Pcdhgb2 Pcdhgb5 Pcdhgb6 Pcdhgb7 Pcdhgc3 Pcdhgc4
Pcdhgc5 Pced1a Pced1b Pcf11 Pcgf1 Pcgf2 Pcgf3 Pcgf5 Pcgf6 Pcid2 Pcif1 Pck1 Pck2 Pclaf Pclo Pcm1 Pcmt1 Pcmtd1 Pcmtd2 Pcna Pcnp Pcnt Pcnx1 Pcnx2 Pcnx3
Pcnx4 Pcolce Pcolce2 Pcp2 Pcp4 Pcp4l1 Pcsk2 Pcsk4 Pcsk5 Pcsk6 Pcsk7 Pcsk9 Pctp Pcx Pcyox1 Pcyox1l Pcyt1a Pcyt1b Pcyt2 Pdap1 Pdcd1 Pdcd10 Pdcd11 Pdcd1lg2 Pdcd2
Pdcd2l Pdcd4 Pdcd5 Pdcd6 Pdcd6ip Pdcd7 Pdcl Pdcl2 Pdcl3 Pde10a Pde11a Pde12 Pde1a Pde1b Pde2a Pde3b Pde4a Pde4b Pde4c Pde4d Pde4dip Pde5a Pde6a Pde6d Pde6g
Pde7a Pde7b Pde8a Pde8b Pde9a Pdf Pdgfa Pdgfb Pdgfc Pdgfd Pdgfra Pdgfrb Pdgfrl Pdha1 Pdhb Pdhx Pdia2 Pdia3 Pdia4 Pdia5 Pdia6 Pdik1l Pdilt Pdk1 Pdk2
Pdk3 Pdk4 Pdlim1 Pdlim2 Pdlim3 Pdlim4 Pdlim5 Pdlim7 Pdp1 Pdp2 Pdpk1 Pdpn Pdpr Pdrg1 Pds5a Pds5b Pdss1 Pdss2 Pdx1 Pdxdc1 Pdxk Pdxp Pdyn Pdzd11 Pdzd2
Pdzd7 Pdzd8 Pdzd9 Pdzk1 Pdzk1ip1 Pdzph1 Pdzrn3 Pea15a Peak1 Pear1 Pebp1 Pebp4 Pecam1 Pecr Peds1 Pef1 Peg10 Peg12 Peg3 Peli1 Peli2 Peli3 Pelo Pelp1 Pemt
Penk Pepd Pepf Per1 Per2 Per3 Perm1 Perp Pes1 Pet100 Pet117 Pex1 Pex10 Pex11a Pex11b Pex11g Pex12 Pex13 Pex14 Pex16 Pex19 Pex26 Pex3 Pex5 Pex6
Pex7 Pf4 Pfas Pfdn1 Pfdn2 Pfdn4 Pfdn5 Pfdn6 Pfkfb1 Pfkfb2 Pfkfb3 Pfkfb4 Pfkl Pfkm Pfkp Pfn1 Pfn2 Pfn4 Pfpl Pgam1 Pgam2 Pgam5 Pgap1 Pgap2 Pgap3
Pgap4 Pgap6 Pgbd1 Pgbd5 Pgd Pgf Pgghg Pggt1b Pgk1 Pgls Pglyrp1 Pglyrp2 Pglyrp4 Pgm1 Pgm2 Pgm2l1 Pgm3 Pgm5 Pgp Pgpep1 Pgpep1l Pgrmc1 Pgrmc2 Pgs1 Phactr1
Phactr2 Phactr3 Phactr4 Phax Phb1 Phb2 Phc2 Phc3 Pheta1 Pheta2 Phf1 Phf10 Phf11 Phf11a Phf11b Phf12 Phf13 Phf14 Phf19 Phf2 Phf20 Phf20l1 Phf21a Phf21b Phf23
Phf24 Phf3 Phf5a Phf6 Phf7 Phf8 Phgdh Phgr1 Phip Phka1 Phka2 Phkb Phkg1 Phkg2 Phlda1 Phlda2 Phlda3 Phldb1 Phldb2 Phldb3 Phlpp1 Phlpp2 Phospho1 Phospho2 Phox2a
Phox2b Phpt1 Phrf1 Phtf1 Phtf2 Phxr2 Phxr4 Phyh Phyhd1 Phyhip Phyhipl Phykpl Pi15 Pi16 Pi4k2a Pi4k2b Pi4ka Pi4kb Pianp Pias1 Pias2 Pias3 Pias4 Pibf1 Picalm
Pick1 Pid1 Pidd1 Pierce2 Piezo1 Piezo2 Pif1 Piga Pigb Pigc Pigf Pigg Pigh Pigk Pigl Pigm Pign Pigo Pigp Pigq Pigr Pigs Pigt Pigu Pigv
Pigw Pigx Pigyl Pigz Pih1d1 Pih1d2 Pik3ap1 Pik3c2a Pik3c2b Pik3c2g Pik3c3 Pik3ca Pik3cb Pik3cd Pik3cg Pik3ip1 Pik3r1 Pik3r2 Pik3r3 Pik3r4 Pik3r5 Pik3r6 Pikfyve Pilra Pilrb1
Pilrb2 Pim2 Pim3 Pimreg Pin1 Pin1rt1 Pin4 Pink1 Pinlyp Pinx1 Pip4k2a Pip4k2b Pip4k2c Pip4p1 Pip4p2 Pip5k1a Pip5k1b Pip5k1c Pip5kl1 Pipox Pir Pira13 Pirb Pirt Pisd
Pithd1 Pitpna Pitpnb Pitpnc1 Pitpnm1 Pitpnm2 Pitpnm3 Pitrm1 Pitx2 Pitx3 Piwil1 Piwil2 Piwil4 Pja1 Pja2 Pjvk Pkd1 Pkd1l1 Pkd1l2 Pkd2 Pkd2l1 Pkd2l2 Pkdcc Pkhd1l1 Pkia
Pkib Pkig Pklr Pkm Pkmyt1 Pkn1 Pkn2 Pkn3 Pknox1 Pknox2 Pkp1 Pkp2 Pkp3 Pkp4 Pla1a Pla2g10 Pla2g12a Pla2g12b Pla2g15 Pla2g2a Pla2g2c Pla2g2d Pla2g2e Pla2g3 Pla2g4a
Pla2g4b Pla2g4d Pla2g4e Pla2g4f Pla2g5 Pla2g6 Pla2g7 Pla2r1 Plaa Plaat1 Plaat3 Plaat5 Plac1 Plac8 Plac8l1 Plag1 Plagl1 Plagl2 Plat Plau Plaur Plb1 Plbd1 Plbd2 Plcb1
Plcb2 Plcb3 Plcb4 Plcd1 Plcd3 Plcd4 Plce1 Plcg1 Plcg2 Plch1 Plch2 Plcl1 Plcl2 Plcxd1 Plcxd2 Plcz1 Pld1 Pld2 Pld3 Pld4 Pld5 Pld6 Plec Plek Plek2
Plekha1 Plekha2 Plekha3 Plekha4 Plekha5 Plekha6 Plekha7 Plekha8 Plekhb1 Plekhb2 Plekhd1 Plekhf1 Plekhf2 Plekhg1 Plekhg2 Plekhg3 Plekhg4 Plekhg5 Plekhg6 Plekhh1 Plekhh2 Plekhh3 Plekhj1 Plekhm1 Plekhm2
Plekhm3 Plekho1 Plekho2 Plekhs1 Plet1 Plg Plgrkt Plin1 Plin2 Plin3 Plin4 Plin5 Plk1 Plk2 Plk3 Plk4 Plk5 Pllp Plod1 Plod2 Plod3 Plp1 Plp2 Plpbp Plpp1
Plpp2 Plpp3 Plpp4 Plpp5 Plpp6 Plpp7 Plppr2 Plppr3 Plppr4 Plppr5 Plrg1 Pls1 Pls3 Plscr1 Plscr1l1 Plscr2 Plscr3 Plscr4 Pltp Plvap Plxdc1 Plxdc2 Plxna1 Plxna2 Plxna3
Plxna4 Plxnb1 Plxnb2 Plxnb3 Plxnc1 Plxnd1 Pm20d1 Pm20d2 Pmaip1 Pmel Pmepa1 Pmf1 Pmfbp1 Pmis2 Pml Pmm1 Pmm2 Pmp2 Pmp22 Pmpca Pmpcb Pms1 Pms2 Pmvk Pnck
Pnisr Pnkd Pnkp Pnldc1 Pnliprp1 Pnliprp2 Pnma1 Pnma2 Pnmt Pnn Pno1 Pnoc Pnp Pnp2 Pnpla1 Pnpla2 Pnpla3 Pnpla6 Pnpla7 Pnpla8 Pnpo Pnpt1 Pnrc1 Pnrc2 Poc1a
Poc1b Poc5 Podn Podnl1 Podxl Podxl2 Pofut1 Pofut2 Pofut4 Pogk Poglut1 Poglut2 Poglut3 Pogz Pola1 Pola2 Polb Pold1 Pold2 Pold3 Pold4 Poldip2 Poldip3 Pole Pole2
Pole3 Pole4 Polg Polg2 Polh Poli Polk Poll Polm Poln Polq Polr1a Polr1b Polr1c Polr1d Polr1e Polr1f Polr1g Polr1h Polr1has Polr2a Polr2b Polr2c Polr2d Polr2e
Polr2f Polr2g Polr2h Polr2i Polr2j Polr2k Polr2l Polr2m Polr3a Polr3b Polr3c Polr3d Polr3e Polr3f Polr3g Polr3gl Polr3h Polr3k Polrmt Pom121 Pom121l12 Pom121l2 Pomgnt1 Pomgnt2 Pomk
Pomp Pomt1 Pomt2 Pon1 Pon2 Pon3 Pop1 Pop4 Pop5 Pop7 Popdc1 Popdc2 Popdc3 Por Porcn Postn Pot1a Pot1b Pou2af1 Pou2af3 Pou2f1 Pou2f2 Pou3f2 Pou4f1 Pou4f3
Pou5f1 Pou5f2 Pou6f1 Pou6f2 Pp2d1 Ppa1 Ppa2 Ppan Ppara Ppard Pparg Ppargc1a Ppargc1b Ppat Ppbp Ppcdc Ppcs Ppdpf Ppef1 Ppef2 Ppfia1 Ppfia2 Ppfia3 Ppfia4 Ppfibp1
Ppfibp2 Pphln1 Ppia Ppib Ppic Ppid Ppie Ppif Ppig Ppih Ppil1 Ppil2 Ppil3 Ppil4 Ppil6 Ppip5k1 Ppip5k2 Ppl Ppm1a Ppm1b Ppm1d Ppm1e Ppm1f Ppm1g Ppm1h
Ppm1j Ppm1k Ppm1l Ppm1m Ppme1 Ppox Ppp1ca Ppp1cb Ppp1cc Ppp1r10 Ppp1r11 Ppp1r12a Ppp1r12b Ppp1r12c Ppp1r13b Ppp1r13l Ppp1r14a Ppp1r14b Ppp1r14bl Ppp1r14c Ppp1r15a Ppp1r15b Ppp1r16a Ppp1r16b Ppp1r18
Ppp1r1a Ppp1r1b Ppp1r1c Ppp1r2 Ppp1r21 Ppp1r26 Ppp1r27 Ppp1r35 Ppp1r36 Ppp1r36dn Ppp1r37 Ppp1r3a Ppp1r3b Ppp1r3c Ppp1r3d Ppp1r3e Ppp1r3f Ppp1r42 Ppp1r7 Ppp1r8 Ppp1r9a Ppp1r9b Ppp2ca Ppp2cb Ppp2r1a
Ppp2r1b Ppp2r2a Ppp2r2b Ppp2r2c Ppp2r2d Ppp2r3a Ppp2r3c Ppp2r3d Ppp2r5a Ppp2r5b Ppp2r5c Ppp2r5d Ppp2r5e Ppp3ca Ppp3cb Ppp3cc Ppp3r1 Ppp4c Ppp4r1 Ppp4r2 Ppp4r3a Ppp4r3b Ppp4r4 Ppp5c Ppp6c
Ppp6r1 Ppp6r2 Ppp6r3 Pprc1 Ppt1 Ppt2 Pptc7 Ppwd1 Ppy Pqbp1 Pradc1 Praf2 Prag1 Pram1 Pramel11 Pramel12 Pramel14 Pramel17 Pramel23 Pramel31 Pramel4 Pramel6 Pramel61 Pramel7 Pramex1
Prb1a Prb1c Prc1 Prcc Prcd Prcp Prdm1 Prdm10 Prdm11 Prdm12 Prdm14 Prdm15 Prdm2 Prdm4 Prdm5 Prdm6 Prdm9 Prdx1 Prdx2 Prdx3 Prdx4 Prdx5 Prdx6 Preb Prelid1
Prelid2 Prelid3a Prelid3b Prelp Prep Prepl Prex1 Prex2 Prf1 Prg3 Prg4 Prickle1 Prickle2 Prickle3 Prickle4 Prim1 Prim2 Prima1 Primpol Prkaa1 Prkaa2 Prkab1 Prkab2 Prkaca Prkacb
Prkag1 Prkag2 Prkag3 Prkar1a Prkar1b Prkar2a Prkar2b Prkca Prkcb Prkcd Prkce Prkcg Prkch Prkci Prkcq Prkcsh Prkcz Prkd1 Prkd2 Prkd3 Prkdc Prkg1 Prkg2 Prkn Prkra
Prkrip1 Prkx Prl2c1 Prl3c1 Prl4a1 Prl5a1 Prl6a1 Prl7b1 Prl7d1 Prl8a1 Prl8a6 Prl8a8 Prl8a9 Prlh Prlhr Prlr Prm1 Prm2 Prmt2 Prmt3 Prmt5 Prmt6 Prmt7 Prmt8 Prmt9
Prn Prnd Prnp Prob1 Proc Proca1 Procr Prodh Prodh2 Prok1 Prok2 Prokr1 Prokr2 Prol1 Prom1 Prom2 Prop1 Prorp Prorsd1 Pros1 Proser1 Proser2 Proser3 Prox1 Prox2
Proz Prpf18 Prpf19 Prpf3 Prpf31 Prpf38a Prpf38b Prpf39 Prpf4 Prpf40a Prpf40b Prpf4b Prpf6 Prpf8 Prph2 Prps1 Prps1l1 Prps1l3 Prps2 Prpsap1 Prpsap2 Prr11 Prr12 Prr13 Prr14
Prr14l Prr15l Prr16 Prr18 Prr19 Prr23a3 Prr29 Prr3 Prr30 Prr33 Prr35 Prr36 Prr5 Prr5l Prr7 Prrc1 Prrc2a Prrc2b Prrc2c Prrg1 Prrg2 Prrg3 Prrg4 Prrt1 Prrt1b
Prrt2 Prrt4 Prrx1 Prrx2 Prss1 Prss12 Prss16 Prss21 Prss23 Prss27 Prss29 Prss32 Prss33 Prss35 Prss36 Prss39 Prss3b Prss40 Prss41 Prss43 Prss44 Prss45 Prss46 Prss47 Prss48
Prss50 Prss52 Prss53 Prss54 Prss55 Prss57 Prss59 Prtg Prtn3 Prune1 Prune2 Prx Prxl2a Prxl2b Prxl2c Psap Psapl1 Psat1 Psd Psd2 Psd3 Psd4 Psen1 Psen2 Psenen
Psg16 Psg18 Psg19 Psg22 Psg23 Psip1 Pskh1 Psma1 Psma2 Psma3 Psma4 Psma5 Psma6 Psma7 Psmb1 Psmb10 Psmb11 Psmb2 Psmb3 Psmb4 Psmb5 Psmb6 Psmb7 Psmb8 Psmb9
Psmc1 Psmc2 Psmc3 Psmc3ip Psmc4 Psmc5 Psmc6 Psmd1 Psmd10 Psmd11 Psmd12 Psmd13 Psmd14 Psmd2 Psmd3 Psmd4 Psmd5 Psmd6 Psmd7 Psmd8 Psmd9 Psme1 Psme2 Psme3 Psme3ip1
Psme4 Psmf1 Psmg1 Psmg2 Psmg3 Psmg4 Pspc1 Psph Psrc1 Pstk Pstpip1 Pstpip2 Ptafr Ptbp1 Ptbp2 Ptbp3 Ptcd1 Ptcd2 Ptcd3 Ptch1 Ptch2 Ptchd1 Ptchd1as Ptchd4 Ptcra
Ptdss1 Ptdss2 Pten Pter Ptgdr Ptgdr2 Ptgds Ptger1 Ptger2 Ptger3 Ptger4 Ptges Ptges2 Ptges3 Ptges3l Ptgfr Ptgfrn Ptgir Ptgis Ptgr1 Ptgr2 Ptgr3 Ptgs1 Ptgs2 Pth
Pth1r Pth2 Pth2r Ptk2 Ptk2b Ptk6 Ptk7 Ptma Ptms Ptn Ptov1 Ptp4a1 Ptp4a2 Ptp4a3 Ptpa Ptpdc1 Ptpn1 Ptpn11 Ptpn12 Ptpn13 Ptpn14 Ptpn18 Ptpn2 Ptpn21 Ptpn22
Ptpn23 Ptpn3 Ptpn4 Ptpn5 Ptpn6 Ptpn7 Ptpn9 Ptpra Ptprb Ptprc Ptprd Ptpre Ptprf Ptprg Ptprh Ptprj Ptprk Ptprm Ptprn Ptpro Ptprq Ptprr Ptprs Ptprt Ptpru
Ptprz1 Ptrh1 Ptrh2 Ptrhd1 Pts Pttg1 Pttg1ip Ptx3 Pudp Puf60 Pum1 Pum2 Pum3 Pura Purb Purg Pus1 Pus10 Pus3 Pus7 Pus7l Pusl1 Pvalb Pvr Pwp1
Pwp2 Pwwp2a Pwwp2b Pwwp3a Pwwp3b Pxdc1 Pxdn Pxk Pxmp2 Pxmp4 Pxn Pxylp1 Pycr1 Pycr2 Pycr3 Pygb Pygl Pygm Pygo2 Pym1 Pyroxd1 Pyroxd2 Pyurf Pyy Pzp2
Qars1 Qdpr Qki Qng1 Qpct Qpctl Qprt Qrfp Qrfpr Qrfprl Qrich1 Qrich2 Qrsl1 Qser1 Qsox1 Qsox2 Qtgal Qtman Qtrt1 Qtrt2 R3hcc1 R3hcc1l R3hdm1 R3hdm2 R3hdm4
R3hdml Rab10 Rab11a Rab11b Rab11fip1 Rab11fip2 Rab11fip3 Rab11fip4 Rab11fip5 Rab12 Rab13 Rab14 Rab15 Rab17 Rab18 Rab1a Rab1b Rab20 Rab21 Rab22a Rab23 Rab24 Rab25 Rab26 Rab27a
Rab27b Rab28 Rab29 Rab2a Rab2b Rab30 Rab31 Rab32 Rab33a Rab33b Rab34 Rab35 Rab36 Rab37 Rab38 Rab39a Rab39b Rab3a Rab3b Rab3c Rab3d Rab3gap1 Rab3gap2 Rab3il1 Rab3ip
Rab40b Rab40c Rab42 Rab43 Rab44 Rab4a Rab4b Rab5a Rab5b Rab5c Rab5if Rab6a Rab6b Rab7 Rab7b Rab8a Rab8b Rab9 Rabac1 Rabep1 Rabep2 Rabepk Rabgap1 Rabgap1l Rabgef1
Rabggta Rabggtb Rabif Rabl2 Rabl3 Rabl6 Rac1 Rac2 Rac3 Racgap1 Rack1 Rad1 Rad17 Rad18 Rad21 Rad21l Rad23a Rad23b Rad50 Rad51 Rad51ap1 Rad51ap2 Rad51b Rad51c Rad51d
Rad52 Rad54b Rad54l Rad54l2 Rad9a Rad9b Radil Radx Rae1 Raet1d Raet1e Raf1 Rag1 Rag2 Rai1 Rai14 Rai2 Rala Ralb Ralbp1 Ralgapa1 Ralgapa2 Ralgapb Ralgds Ralgps1
Ralgps2 Raly Ralyl Ramac Ramacl Ramp1 Ramp2 Ramp3 Ran Ranbp1 Ranbp10 Ranbp17 Ranbp2 Ranbp3 Ranbp6 Ranbp9 Rangap1 Rangrf Rap1a Rap1b Rap1gap Rap1gap2 Rap1gds1 Rap2a Rap2b
Rap2c Rapgef1 Rapgef2 Rapgef3 Rapgef4 Rapgef5 Rapgef6 Rapgefl1 Raph1 Rapsn Rara Rarb Rarg Rarres1 Rarres2 Rars1 Rars2 Rasa1 Rasa2 Rasa3 Rasa4 Rasal1 Rasal2 Rasal3 Rasd1
Rasd2 Rasef Rasgef1a Rasgef1b Rasgef1c Rasgrf1 Rasgrf2 Rasgrp1 Rasgrp2 Rasgrp3 Rasgrp4 Rasip1 Rasl10a Rasl10b Rasl11a Rasl11b Rasl12 Rasl2-9 Rassf1 Rassf10 Rassf2 Rassf3 Rassf4 Rassf5 Rassf6
Rassf7 Rassf8 Rassf9 Raver1 Raver2 Rax Rb1 Rb1cc1 Rbak Rbbp4 Rbbp5 Rbbp6 Rbbp7 Rbbp8 Rbbp8nl Rbbp9 Rbck1 Rbfa Rbfox1 Rbfox2 Rbfox3 Rbis Rbks Rbl1 Rbl2
Rbm10 Rbm11 Rbm12 Rbm12b1 Rbm12b2 Rbm14 Rbm15 Rbm15b Rbm17 Rbm18 Rbm19 Rbm20 Rbm22 Rbm24 Rbm25 Rbm26 Rbm27 Rbm28 Rbm3 Rbm33 Rbm34 Rbm38 Rbm39 Rbm4 Rbm41
Rbm42 Rbm43 Rbm44 Rbm45 Rbm46 Rbm47 Rbm48 Rbm4b Rbm5 Rbm6 Rbm7 Rbm8a Rbm8a2 Rbms1 Rbms2 Rbms3 Rbmx Rbmx2 Rbmxl1 Rbmxl2 Rbp1 Rbp2 Rbp4 Rbpj Rbpjl
Rbpms Rbpms2 Rbsn Rbx1 Rc3h1 Rc3h2 Rcan1 Rcan2 Rcan3 Rcbtb1 Rcbtb2 Rcc1 Rcc1l Rcc2 Rccd1 Rce1 Rchy1 Rcl1 Rcn1 Rcn2 Rcn3 Rcor1 Rcor2 Rcor3 Rcsd1
Rcvrn Rd3 Rd3l Rdh1 Rdh10 Rdh11 Rdh12 Rdh13 Rdh14 Rdh16 Rdh16f1 Rdh16f2 Rdh5 Rdh7 Rdh8 Rdh9 Rdm1 Rdx Rec114 Rec8 Reck Recql Recql4 Recql5 Reep1
Reep3 Reep4 Reep5 Reep6 Reg4 Rela Relb Relch Rell1 Rell2 Reln Relt Rem1 Rem2 Ren1 Renbp Rep15 Repin1 Reps1 Reps2 Rer1 Rere Rerg Resf1 Resp18
Rest Ret Retn Retnlg Retreg1 Retreg2 Retreg3 Retsat Rev1 Rev3l Rex1bd Rexo1 Rexo2 Rexo4 Rexo5 Rfc1 Rfc2 Rfc3 Rfc4 Rfc5 Rfesd Rffl Rfk Rflna Rflnb
Rfng Rft1 Rftn1 Rftn2 Rfwd3 Rfx1 Rfx2 Rfx3 Rfx4 Rfx5 Rfx7 Rfx8 Rfxank Rfxap Rgcc Rgl1 Rgl2 Rgl3 Rgma Rgmb Rgp1 Rgr Rgs1 Rgs10 Rgs11
Rgs12 Rgs14 Rgs16 Rgs17 Rgs18 Rgs19 Rgs2 Rgs20 Rgs3 Rgs4 Rgs5 Rgs6 Rgs7 Rgs7bp Rgs8 Rgs9 Rgs9bp Rgsl1 Rhbdd1 Rhbdd2 Rhbdd3 Rhbdf1 Rhbdf2 Rhbdl1 Rhbdl2
Rhbdl3 Rhbg Rhcg Rhd Rheb Rhebl1 Rhno1 Rhoa Rhob Rhobtb1 Rhobtb2 Rhobtb3 Rhoc Rhod Rhof Rhog Rhoh Rhoj Rhoq Rhot1 Rhot2 Rhou Rhov Rhox1 Rhox13
Rhpn1 Rhpn2 Ribc1 Ribc2 Ric1 Ric3 Ric8a Ric8b Rictor Rida Rif1 Rigi Riiad1 Rilp Rilpl1 Rilpl2 Rimbp2 Rimkla Rimklb Rims1 Rims2 Rin1 Rin2 Rin3 Ring1
Rinl Rint1 Riok2 Riok3 Riox1 Riox2 Ripk1 Ripk2 Ripk3 Ripk4 Ripor1 Ripor2 Ripor3 Ripply1 Rit1 Rita1 Rlbp1 Rlf Rlim Rln1 Rmc1 Rmdn1 Rmdn2 Rmdn3 Rmi1
Rmi2 Rmnd1 Rmnd5a Rmnd5b Rmp64 Rnase1 Rnase10 Rnase11 Rnase2a Rnase2b Rnase4 Rnase6 Rnaseh1 Rnaseh2a Rnaseh2b Rnaseh2c Rnasek Rnasel Rnaset2a Rnaset2b Rnd1 Rnd2 Rnd3 Rnf10 Rnf103
Rnf11 Rnf111 Rnf113a1 Rnf113a2 Rnf114 Rnf115 Rnf121 Rnf122 Rnf123 Rnf125 Rnf126 Rnf128 Rnf13 Rnf130 Rnf135 Rnf138 Rnf138rt1 Rnf139 Rnf14 Rnf141 Rnf144a Rnf144b Rnf145 Rnf146 Rnf149
Rnf150 Rnf151 Rnf152 Rnf157 Rnf166 Rnf167 Rnf168 Rnf169 Rnf170 Rnf180 Rnf181 Rnf182 Rnf183 Rnf185 Rnf186 Rnf187 Rnf19a Rnf19b Rnf2 Rnf20 Rnf207 Rnf208 Rnf212 Rnf213 Rnf214
Rnf215 Rnf216 Rnf217 Rnf220 Rnf222 Rnf224 Rnf225 Rnf227 Rnf24 Rnf25 Rnf26 Rnf31 Rnf32 Rnf34 Rnf38 Rnf39 Rnf4 Rnf40 Rnf41 Rnf43 Rnf44 Rnf5 Rnf6 Rnf7 Rnf7l
Rnf8 Rnft1 Rnft2 Rngtt Rnh1 Rnls Rnmt Rnpc3 Rnpep Rnpepl1 Rnps1 Ro60 Robo1 Robo2 Robo3 Robo4 Rock1 Rock2 Rogdi Rom1 Romo1 Ropn1 Ropn1l Ror1 Ror2
Rora Rorb Rorc Ros1 Rp1 Rp2 Rp9 Rpa1 Rpa3 Rpain Rpap1 Rpap2 Rpap3 Rpe Rpe65 Rpf1 Rpf2 Rpgr Rpgrip1 Rpgrip1l Rph3a Rph3al Rpia Rpl10 Rpl10a
Rpl11 Rpl12 Rpl13 Rpl13a Rpl14 Rpl15 Rpl17 Rpl18 Rpl18a Rpl19 Rpl21 Rpl22 Rpl22l1 Rpl23 Rpl23a Rpl24 Rpl26 Rpl27 Rpl27a Rpl27rt Rpl28 Rpl29 Rpl3 Rpl30 Rpl31
Rpl32 Rpl34 Rpl35 Rpl35a Rpl36 Rpl36a Rpl36a-ps1 Rpl37 Rpl37a Rpl38 Rpl39 Rpl39l Rpl3l Rpl4 Rpl41 Rpl5 Rpl6 Rpl7 Rpl7a Rpl7l1 Rpl8 Rpl9 Rpl9-ps1 Rpl9-ps6 Rplp0
Rplp1 Rplp2 Rpn1 Rpn2 Rpp14 Rpp21 Rpp25 Rpp25l Rpp30 Rpp38 Rpp40 Rprd1a Rprd1b Rprd2 Rprm Rprml Rps10 Rps11 Rps12 Rps13 Rps14 Rps15 Rps15a Rps16 Rps17
Rps18 Rps19 Rps19bp1 Rps2 Rps20 Rps21 Rps23 Rps23rg1 Rps24 Rps25 Rps26 Rps27 Rps27a Rps27l Rps28 Rps29 Rps3 Rps3a1 Rps4x Rps5 Rps6 Rps6ka1 Rps6ka2 Rps6ka3 Rps6ka4
Rps6ka5 Rps6ka6 Rps6kb1 Rps6kb2 Rps6kc1 Rps6kl1 Rps7 Rps8 Rps9 Rpsa Rptor Rpusd1 Rpusd2 Rpusd3 Rpusd4 Rrad Rraga Rragb Rragc Rragd Rras Rras2 Rrbp1 Rreb1 Rrh
Rrm1 Rrm2 Rrm2b Rrn3 Rrp1 Rrp12 Rrp15 Rrp1b Rrp36 Rrp7a Rrp8 Rrp9 Rrs1 Rsad1 Rsad2 Rsbn1 Rsbn1l Rsf1 Rskr Rsl1 Rsl1d1 Rsl24d1 Rslcan18 Rsph1 Rsph10b
Rsph14 Rsph3a Rsph3b Rsph4a Rsph6a Rsph9 Rspo2 Rspo3 Rspo4 Rspry1 Rsrc1 Rsrc2 Rsrp1 Rsu1 Rtbdn Rtca Rtcb Rtel1 Rtf1 Rtf2 Rtkn Rtkn2 Rtl3 Rtl5 Rtl6
Rtl8b Rtl8c Rtl9 Rtn2 Rtn3 Rtn4 Rtn4ip1 Rtn4r Rtn4rl1 Rtn4rl2 Rtp2 Rtp3 Rtp4 Rtraf Rttn Rubcn Rubcnl Rufy1 Rufy2 Rufy3 Rufy4 Rundc1 Rundc3a Rundc3b Runx1t1
Runx2 Runx3 Rusc1 Rusc2 Rusf1 Ruvbl1 Ruvbl2 Rwdd1 Rwdd2a Rwdd2b Rwdd3 Rwdd4a Rxfp1 Rxfp2 Rxfp3 Rxfp4 Rxra Rxrb Rxrg Rxylt1 Rybp Ryk Ryr1 Ryr2 Ryr3
S100a1 S100a10 S100a11 S100a13 S100a14 S100a16 S100a2 S100a3 S100a4 S100a5 S100a6 S100a7l2 S100a8 S100a9 S100b S100g S100pbp S1pr1 S1pr2 S1pr3 S1pr4 S1pr5 Saa1 Saa2 Saa3
Saa4 Saal1 Sac3d1 Sack1a Sack1b Sack1c Sack1d Sack1e Sack1f Sack1g Sack1h Sacm1l Sacs Sae1 Safb Safb2 Sag Sall2 Sall3 Sall4 Samd1 Samd10 Samd11 Samd12 Samd13
Samd14 Samd15 Samd3 Samd4 Samd5 Samd7 Samd8 Samd9l Samhd1 Samm50 Samsn1 Samtor Sanbr Sap25 Sap30 Sap30bp Sap30l Sapcd1 Sapcd2 Sar1a Sar1b Saraf Sardh Sarm1 Sarnp
Sars1 Sars2 Sart1 Sart3 Sash1 Sash3 Sass6 Sat1 Sat2 Satb1 Satb2 Satl1 Sav1 Saxo1 Saxo2 Saxo4 Saxo5 Saxo6 Saysd1 Sbds Sbf1 Sbf2 Sbk1 Sbk2 Sbk3
Sbno1 Sbno2 Sbp Sbpl Sbsn Sbspon Sc5d Scaf1 Scaf11 Scaf4 Scaf8 Scai Scamp1 Scamp2 Scamp3 Scamp4 Scamp5 Scand1 Scap Scaper Scara3 Scara5 Scarb1 Scarb2 Scarf1
Scarf2 Scart2 Sccpdh Scd1 Scd2 Scd4 Scel Scfd1 Scfd2 Scg2 Scg3 Scg5 Scgb1a1 Scgb1b3 Scgb1b30 Scgb1c1 Scgb2b26 Scgn Schip1 Scimp Sclt1 Scly Scmh1 Scml2 Scml4
Scn10a Scn1a Scn1b Scn2a Scn2b Scn3a Scn3b Scn4a Scn4b Scn5a Scn7a Scn8a Scn9a Scnm1 Scnn1a Scnn1b Scnn1g Sco1 Sco2 Scoc Scp2 Scpep1 Scrg1 Scrib Scrn1
Scrn2 Scrn3 Scrt1 Scrt2 Sct Sctr Scube1 Scube2 Scube3 Scx Scyl1 Scyl2 Scyl3 Sdad1 Sdc1 Sdc2 Sdc3 Sdc4 Sdcbp Sdcbp2 Sdccag8 Sde2 Sdf2 Sdf2l1 Sdf4
Sdha Sdhaf1 Sdhaf2 Sdhaf3 Sdhaf4 Sdhb Sdhc Sdhd Sdk1 Sdk2 Sdr16c5 Sdr16c6 Sdr39u1 Sdr42e1 Sdr9c7 Sds Sdsl Sebox Sec11a Sec11c Sec13 Sec14l1 Sec14l2 Sec14l3 Sec14l4
Sec14l5 Sec16a Sec16b Sec22a Sec22b Sec22c Sec23a Sec23b Sec23ip Sec24a Sec24b Sec24c Sec24d Sec31a Sec31b Sec61a1 Sec61a2 Sec61b Sec61bl Sec61g Sec62 Sec63 Secisbp2 Secisbp2l Sectm1a
Sectm1b Seh1l Sel1l Sel1l2 Sel1l3 Sele Selenbp1 Selenbp2 Selenof Selenoh Selenoi Selenok Selenom Selenon Selenoo Selenop Selenos Selenot Selenov Selenow Sell Selp Selplg Sem1 Sema3a
Sema3b Sema3c Sema3d Sema3e Sema3f Sema3g Sema4a Sema4b Sema4c Sema4d Sema4f Sema4g Sema5a Sema5b Sema6a Sema6b Sema6c Sema6d Sema7a Senp1 Senp2 Senp3 Senp5 Senp6 Senp7
Senp8 Sephs1 Sephs2 Sepsecs Septin1 Septin10 Septin11 Septin14 Septin2 Septin3 Septin4 Septin6 Septin7 Septin8 Septin9 Serac1 Serbp1 Serf1 Serf2 Sergef Serhl Serinc1 Serinc3 Serinc4 Serinc5
Serp1 Serp2 Serpina10 Serpina11 Serpina12 Serpina1a Serpina1b Serpina1c Serpina1d Serpina1e Serpina1f Serpina3b Serpina3c Serpina3f Serpina3g Serpina3i Serpina3k Serpina3m Serpina3n Serpina5 Serpina6 Serpina7 Serpina9 Serpinb10 Serpinb12
Serpinb13 Serpinb1a Serpinb1b Serpinb1c Serpinb2 Serpinb3a Serpinb3d Serpinb5 Serpinb6a Serpinb6b Serpinb6c Serpinb7 Serpinb8 Serpinb9 Serpinb9d Serpinb9e Serpinb9f Serpinb9g Serpinc1 Serpind1 Serpine1 Serpine2 Serpinf1 Serpinf2 Serping1
Serpinh1 Serpini1 Sertad1 Sertad2 Sertad3 Sertad4 Sertm1 Sesn1 Sesn2 Sesn3 Sestd1 Set Setbp1 Setd1a Setd1b Setd2 Setd3 Setd5 Setd6 Setd7 Setdb2 Setmar Setx Sez6 Sez6l2
Sf1 Sf3a1 Sf3a2 Sf3a3 Sf3b1 Sf3b2 Sf3b3 Sf3b4 Sf3b6 Sfi1 Sfmbt1 Sfmbt2 Sfn Sfpq Sfr1 Sfrp1 Sfrp2 Sfrp4 Sfswap Sft2d1 Sft2d2 Sftpa1 Sftpb Sftpd Sfxn1
Sfxn2 Sfxn3 Sfxn4 Sfxn5 Sgca Sgcb Sgcd Sgce Sgcg Sgcz Sgf29 Sgip1 Sgk1 Sgk2 Sgk3 Sgms1 Sgms2 Sgo1 Sgo2 Sgpl1 Sgpp1 Sgpp2 Sgsh Sgsm1 Sgsm2
Sgsm3 Sgta Sgtb Sh2b1 Sh2b2 Sh2b3 Sh2d1a Sh2d1b1 Sh2d1b2 Sh2d2a Sh2d3c Sh2d4a Sh2d5 Sh2d6 Sh3bgr Sh3bgrl Sh3bgrl2 Sh3bgrl3 Sh3bp1 Sh3bp2 Sh3bp4 Sh3bp5 Sh3bp5l Sh3d19 Sh3gl1
Sh3gl2 Sh3gl3 Sh3glb1 Sh3glb2 Sh3kbp1 Sh3pxd2a Sh3pxd2b Sh3rf1 Sh3rf2 Sh3rf3 Sh3tc1 Sh3tc2 Sh3yl1 Shank1 Shank2 Shank3 Sharpin Shb Shbg Shc1 Shc2 Shc3 Shc4 Shcbp1 Shcbp1l
Shd She Shf Shfl Shh Shisa2 Shisa3 Shisa4 Shisa5 Shisa7 Shisa9 Shisal1 Shisal2a Shisal2b Shkbp1 Shld1 Shld2 Shmt1 Shmt2 Shoc2 Shox2 Shpk Shprh Shq1 Shroom1
Shroom2 Shroom3 Shroom4 Shtn1 Siae Siah1a Siah1b Siah2 Sidt1 Sidt2 Sigirr Siglec1 Siglec15 Siglec5 Siglece Siglecg Siglech Siglecl2 Sigmar1 Sik1 Sik2 Sik3 Sike1 Sil1 Sim1
Simc1 Sin3a Sin3b Sinhcaf Sipa1 Sipa1l1 Sipa1l2 Sipa1l3 Sir2l1 Siral2 Sirpa Sirpb1a Sirpb1b Sirpb1c Sirpd Sirt1 Sirt2 Sirt3 Sirt4 Sirt5 Sirt6 Sirt7 Sit1 Siva1 Six1
Six2 Six3 Six4 Six5 Six6 Ska1 Ska2 Ska3 Skap1 Skap2 Ski Skic2 Skic3 Skic8 Skida1 Skil Skint11 Skint5 Skint9 Skor1 Skp1 Skp2 Sla Sla2 Slain1
Slain2 Slamf1 Slamf6 Slamf7 Slamf8 Slamf9 Slbp Slc10a1 Slc10a2 Slc10a3 Slc10a4 Slc10a5 Slc10a6 Slc10a7 Slc11a1 Slc11a2 Slc12a1 Slc12a2 Slc12a3 Slc12a4 Slc12a5 Slc12a6 Slc12a7 Slc12a8 Slc12a9
Slc13a1 Slc13a2 Slc13a3 Slc13a4 Slc13a5 Slc14a1 Slc14a2 Slc15a1 Slc15a2 Slc15a3 Slc15a4 Slc15a5 Slc16a1 Slc16a10 Slc16a11 Slc16a12 Slc16a13 Slc16a14 Slc16a2 Slc16a3 Slc16a4 Slc16a5 Slc16a6 Slc16a7 Slc16a8
Slc16a9 Slc17a1 Slc17a2 Slc17a3 Slc17a4 Slc17a5 Slc17a6 Slc17a7 Slc17a8 Slc17a9 Slc18a1 Slc18b1 Slc19a1 Slc19a2 Slc19a3 Slc1a1 Slc1a2 Slc1a3 Slc1a4 Slc1a5 Slc1a6 Slc1a7 Slc20a1 Slc20a2 Slc22a1
Slc22a12 Slc22a13 Slc22a14 Slc22a15 Slc22a17 Slc22a2 Slc22a20 Slc22a21 Slc22a22 Slc22a23 Slc22a26 Slc22a27 Slc22a28 Slc22a29 Slc22a3 Slc22a30 Slc22a4 Slc22a5 Slc22a7 Slc22a8 Slc23a1 Slc23a2 Slc23a3 Slc23a4 Slc24a1
Slc24a2 Slc24a3 Slc24a4 Slc24a5 Slc25a1 Slc25a10 Slc25a11 Slc25a12 Slc25a13 Slc25a14 Slc25a15 Slc25a16 Slc25a17 Slc25a18 Slc25a19 Slc25a2 Slc25a20 Slc25a21 Slc25a22 Slc25a23 Slc25a24 Slc25a25 Slc25a26 Slc25a27 Slc25a28
Slc25a29 Slc25a3 Slc25a30 Slc25a32 Slc25a33 Slc25a35 Slc25a36 Slc25a38 Slc25a39 Slc25a4 Slc25a40 Slc25a41 Slc25a42 Slc25a43 Slc25a44 Slc25a45 Slc25a46 Slc25a47 Slc25a48 Slc25a5 Slc25a51 Slc25a53 Slc25a54 Slc26a1 Slc26a10
Slc26a11 Slc26a2 Slc26a3 Slc26a4 Slc26a5 Slc26a6 Slc26a7 Slc26a8 Slc26a9 Slc27a1 Slc27a2 Slc27a3 Slc27a4 Slc27a5 Slc27a6 Slc28a1 Slc28a2 Slc28a2b Slc28a3 Slc29a1 Slc29a2 Slc29a3 Slc29a4 Slc2a1 Slc2a10
Slc2a12 Slc2a13 Slc2a2 Slc2a3 Slc2a4 Slc2a5 Slc2a6 Slc2a8 Slc2a9 Slc30a1 Slc30a10 Slc30a2 Slc30a3 Slc30a4 Slc30a5 Slc30a6 Slc30a7 Slc30a9 Slc31a1 Slc31a2 Slc32a1 Slc33a1 Slc33a2 Slc34a1 Slc34a2
Slc34a3 Slc35a1 Slc35a2 Slc35a3 Slc35a4 Slc35a5 Slc35b1 Slc35b2 Slc35b3 Slc35b4 Slc35c1 Slc35d1 Slc35d2 Slc35d3 Slc35e1 Slc35e2 Slc35e3 Slc35e4 Slc35f1 Slc35f3 Slc35f4 Slc35f5 Slc35f6 Slc35g1 Slc35g2
Slc35g3 Slc35h1 Slc36a1 Slc36a2 Slc36a3 Slc36a4 Slc37a1 Slc37a2 Slc37a3 Slc37a4 Slc38a1 Slc38a10 Slc38a11 Slc38a12 Slc38a2 Slc38a3 Slc38a4 Slc38a5 Slc38a6 Slc38a7 Slc38a8 Slc38a9 Slc39a1 Slc39a10 Slc39a11
Slc39a13 Slc39a14 Slc39a2 Slc39a3 Slc39a4 Slc39a6 Slc39a7 Slc39a8 Slc39a9 Slc3a1 Slc3a2 Slc40a1 Slc41a1 Slc41a2 Slc41a3 Slc43a1 Slc43a2 Slc43a3 Slc44a1 Slc44a2 Slc44a3 Slc44a4 Slc44a5 Slc45a1 Slc45a2
Slc45a3 Slc45a4 Slc46a1 Slc46a2 Slc46a3 Slc47a1 Slc48a1 Slc49a3 Slc49a4 Slc4a1 Slc4a10 Slc4a11 Slc4a1ap Slc4a2 Slc4a3 Slc4a4 Slc4a5 Slc4a7 Slc4a8 Slc4a9 Slc50a1 Slc51a Slc51b Slc52a2 Slc52a3
Slc5a10 Slc5a11 Slc5a12 Slc5a2 Slc5a3 Slc5a4a Slc5a4b Slc5a5 Slc5a6 Slc5a7 Slc5a8 Slc5a9 Slc60a1 Slc60a2a Slc60a2b Slc60a2c Slc61a1 Slc66a1 Slc66a2 Slc66a3 Slc67a1 Slc67a2 Slc68a1 Slc68a2 Slc6a12
Slc6a13 Slc6a15 Slc6a16 Slc6a17 Slc6a18 Slc6a19 Slc6a2 Slc6a20a Slc6a20b Slc6a21 Slc6a3 Slc6a4 Slc6a5 Slc6a6 Slc6a7 Slc6a8 Slc6a9 Slc71a2 Slc72a1 Slc75a1 Slc7a1 Slc7a10 Slc7a11 Slc7a12 Slc7a13
Slc7a14 Slc7a15 Slc7a2 Slc7a3 Slc7a4 Slc7a5 Slc7a6 Slc7a6os Slc7a7 Slc7a8 Slc7a9 Slc8a1 Slc8a2 Slc8a3 Slc8b1 Slc9a1 Slc9a2 Slc9a3 Slc9a4 Slc9a5 Slc9a6 Slc9a8 Slc9a9 Slc9b1 Slc9b2
Slc9c1 Slc9d1 Slco1a1 Slco1a4 Slco1a5 Slco1a6 Slco1a7 Slco1a8 Slco1b2 Slco1c1 Slco2a1 Slco2b1 Slco3a1 Slco4a1 Slco4c1 Slco5a1 Slco6c1 Slco6d1 Slf1 Slf2 Slfn1 Slfn2 Slfn3 Slfn4 Slfn5
Slfn8 Slfn9 Slfnl1 Slirp Slit1 Slit2 Slit3 Slitrk2 Slitrk4 Slitrk5 Slk Slmap Sln Slpi Sltm Slu7 Slurp1 Slurp2 Slx1b Slx4 Slx4ip Slx9 Smad1 Smad2 Smad3
Smad4 Smad5 Smad6 Smad7 Smad9 Smagp Smap1 Smap2 Smarca1 Smarca4 Smarca5 Smarcad1 Smarcal1 Smarcb1 Smarcc1 Smarcc2 Smarcd1 Smarcd2 Smarcd3 Smarce1 Smbd1 Smc1a Smc1b Smc2 Smc3
